# ZNF799 (zinc finger protein 799)

Organism: Homo sapiens
Source: ChEA3 tissue library, urinary
Content: genes co-expressed with the factor in samples of this tissue

Co-expressed genes (300):
ZNF440, ZNF562, ZNF443, SIDT1, ZNF561, B4GALNT2, ZNF708, TPM3P9, ZNF321P, TIGD1, ZNF107, SMG1, POU5F2, REL, ARFGEF3, PSMD10P1, ZNF493, ZNF257, CRIPTOP5, FNTA, ZNF587B, ELK4, ZNF611, BNIP3P8, ZNF808,
ZNF846, VPS13B, ADGB, ZNF91, POC1B, ZNF100, DDI2, ZNF320, RP11-22B10.3, CCSER1, ANKMY1, BRI3BPP1, OMG, SZT2, ERVW-1, NF1, PFN1P2, BNIP3P25, UGGT2, FSIP2, SMG1P1, TBX3, RP11-453N18.1, RP1-315G1.1, ZNF81,
BRAF, ZNF736, ZNF552, SFT2D2, RP11-420K14.6, FRK, LCOR, RABGAP1L, ZNF436, TBC1D30, ZNF682, RP11-124L9.1, APOL4, FER1L4, ZNF626, ZNF700, DDX18P5, RALGAPA2, IKZF2, AVL9, TMC7, ACP6, CRACR2A, RP11-8L18.3, RP5-1049G16.4,
ZNF528, USP31, ZNF823, SMG1P3, SPICE1, SLX4IP, RP11-484L7.2, RAD51B, AAK1, ZNF439, ZNF254, TBL1XR1, ZBTB37, ZNF28, ZNF37A, PGAP1, GDAP2, LCLAT1, PUS7L, NPEPPS, ACTR3C, ZNF442, ZNF680, ODF2L, NOPCHAP1,
RP11-631M21.7, RP11-188C12.2, GSDMB, ZNF264, CYP3A5, EFCAB3, RP11-556O9.4, RP11-420A21.1, VPS13C, TET2, NUFIP2, SPG11, FAM241A, RP11-11M20.2, LIMD1, PEX13, RP11-75A9.3, CDC42EP3P1, BNIP3P24, DDHD1, ZNF486, AC091492.2, DLEU1, BNIP3P10, ZNF737,
ZNF600, SPDYE10, TMEM154, CFLAR, ZNF780A, KRR1P1, ZNF630, AC006539.3, SCAF11, ZNF544, KB-1562D12.2, CYB5R4, ZNF37BP, AC002543.2, WASH5P, ATF7IP2, SDR42E1, BNIP3P39, ADAM32, SPDYE16, ZNF586, ATP8B1, RP11-180P8.4, NXNL2, POLR2J2,
ZNF429, ZNF587, BNIP3P42, SPATA31G1, USP15, RPL9P30, NDUFS5P1, RWDD4P1, ZNF776, ZDHHC20, RP11-705C15.2, THADA, RP11-473O4.1, PRDM7, ZNF814, RP1-76C18.1, DGKH, GS1-165B14.2, AC009060.1, HLA-DQA1, NPIPB4, ZNF480, RP1-168P16.3, AC073333.1, CCDC125,
LPP, GK5, ZNF43, TANC2, ADAM10, SLC35E2A, IPO5P1, GS1-124K5.2, ACOXL, CTD-2566J3.2, RP11-474L11.5, TFPI, NEDD4, AC006461.2, USP34, FRYL, LINS1, SAMD12, ZFP14, ZNF621, SLC68A2P, NADSYN1, ZNF525, ZNF551, TRAK1,
SACK1F, INTU, CCDC90B, RP11-255H23.2, DNAJC10, RP4-620E11.4, ZNF571, DENND2D, ZNF506, EFCAB5, SGPL1, ZNF141, RNF213, RP11-507K12.1, CCDC83, TECRL, ZNF252P, RP11-332O19.2, RP11-995C19.2, FRY, ATP9B, CYP4Z2P, MAVS, BNIP3P26, DHRS2,
SERPINA10, ANGEL2, ALPK1, VCPIP1, TTC6, RP11-30L15.4, SH3TC2, ALG11, ZNF75BP, ZNF280D, ACSBG1, KIAA1328, RNASEL, CTD-2062A1.2, AP004289.1, VPS8, RP11-22C11.1, ZNF121, ZNF549, RASEF, RPAP2, NRBF2P5, GAPDHP42, ZMYM2, SPATA6L,
MCM9, WDR74, ARFGEF1, RP11-1023L17.2, RPL37P1, LCN15, SCGB2B3P, SHISA9, SCART1, ZNF69, KPNA5, SERINC5, ZNG1F, ZNF292, RP11-1023L17.1, ZNF507, ZNF623, ZNF33BP1, ZNF160, ZNF253, VPS13D, RP1-95L4.2, KYNU, IGFL4, HSD17B2,
NPAP1, WDPCP, TC2N, UBN2, SRP72P2, MRTFB, TRIM4, AL590762.10, MR1, TMEM182, SLC35A3, RP11-798G7.4, IQANK1, POF1B, INPP4B, FAM228B, IKBKB, ZNF430, ZNF224, HAS3, RC3H1, MLANA, ZNF417, RP11-114M5.1, RALGAPB
